# LARP6 human tf ARCHS4 coexpression

Organism: Homo sapiens
Source: Enrichr library ARCHS4 TFs Coexp
Set type: genes whose expression correlates most with the named gene across public RNA-seq samples
Resource: http://amp.pharm.mssm.edu/archs4

Genes (299):
MTSS2, ADORA1, PRNP, ARHGAP21, KCNJ9, MAGEE1, MTURN, FAM131B, CACNG7, TMEM158, CLSTN1, NDRG4, CNP, YWHAG, KIF1A, SLC22A17, FGF1, APBB1, LMTK1, ASPHD1, TMEM59L, NID2, PCOLCE, ADAM11, BRSK1,
EVI5L, DAAM2, AFAP1, RAB6B, PKD1, SV2A, ARHGAP23, NXPH3, LRP1, NLGN2, MICAL2, JCAD, DDR2, MTCL1, CAMK2N1, HSPA12A, CD81, HAPLN2, KCTD17, FAM168A, PHLDA3, KANK2, RUSC2, SHC3, LAYN,
VXN, TLN2, CDR2L, DCTN1, BCAR1, THY1, CALM3, PXDN, KIRREL1, TRNP1, EMILIN1, COL6A1, TCEAL2, HTR5A, ASPNAT, CERCAM, CCDC80, PNMA8B, SULT4A1, JPH3, ADGRB2, SMIM43, GABARAPL1, BACE1, FRMD6,
GPR176, CPLX2, MRC2, RPS6KA2, CNTNAP1, SERPINH1, CLIC4, ATP2B2, NUMBL, FBXO2, ZHX3, FSTL1, MYL9, VEGFC, ARHGEF4, SCN2B, VSNL1, MPRIP, ABCA2, RAB11FIP5, ITGBL1, ITGA11, PARVA, LGI3, FN1,
ARHGEF17, KCNMA1, SNCB, GDI1, DBNDD2, PLP1, P3H3, GABRD, RBFOX1, BMERB1, SCAMP5, HPCAL4, SYN1, WASF3, OSMR, HCN2, SV2B, LOXL2, SYT1, QDPR, NAP1L2, SCARF2, LAMC1, SLC12A5, DNAJB2,
CREB3L1, CADM4, ARHGEF25, ANKRD34A, ARNT2, VASN, MTCH1, APP, SLC8A2, MBP, MAPK8IP1, PSD3, SH3PXD2A, CKAP4, SCARA3, TMEM130, EFEMP2, FAIM2, SCRN1, CLIP2, THBS2, MAP4, TUBB4A, NGEF, IQSEC3,
TIMP2, RP5-1187M17.10, C20orf144, B4GALT2, FAM219A, GNAO1, CARNS1, STXBP1, NDRG2, NKX6-2, CTIF, SMIM10L2B, LPAR1, FAM171A1, NDFIP1, DNM1, SMIM10L2A, THRA, TEF, PALM, SYDE1, CD248, LOX, MMP2, PTGDS,
NRXN2, KCNH1, RCAN2, COL16A1, PHF24, KCNJ4, ZNF365, TSPAN9, PPP2R2C, OPALIN, BEND6, DIRAS2, TMEM235, NCDN, APLP1, SLC17A7, IGFBP7, DLG4, CDK18, SPOCK1, ZCCHC24, EVC, DIRAS1, SNPH, COL6A3,
AC027612.6, SEPTIN4, SNAP25, KCNQ2, CADM3, NCS1, CERS1, RAB3A, SLC25A23, LTBP2, CAVIN1, GPC1, MRAS, MAPK8IP2, CSRP1, CNDP1, FKBP10, SRCIN1, TPPP, KCNT1, DNAJC6, NACC2, COL1A1, COL6A2, SLC6A17,
MAGEF1, GLIS2, CLIP3, TOM1L2, RTN4, ATP2B3, GABRA1, TMEM151A, COL1A2, CORO2B, PIP5K1C, PLEKHB1, KIF5A, PAMR1, SH3BP4, B4GAT1, PAQR6, CA11, MXRA8, PEBP1, MRGPRF, CEND1, PRR18, CCK, SYN2,
NPTX1, PHYHIP, ZC3H7B, MOBP, CAMK2B, GPRC5B, SLC6A7, MXRA7, GRIN1, AK5, GAS6, CHN1, KCNIP2, NT5E, CLDN11, PDGFRB, OLFM1, HABP4, CPLX1, MAPRE3, COL12A1, CHST3, MOG, MAP1A, HTRA1,
TEX29, PHLDB1, CD151, EXT1, RAB40B, MAG, LYNX1, RTL8C, PINK1, PDE1C, ATP1A3, KLC2, PACSIN1, FBN1, DRP2, SPTBN4, BOK, CDC42BPB, IGFBP4, EHD2, LOXL1, ERMN, SEPTIN8, FMNL2
